Intermediate collagen VI-related muscular dystrophy
Homo sapiens, Orphanet rare diseases and associated genes

A form of congenital muscular dystrophy characterized by congenital weakness, hypotonia, proximal joint contractures, marked hyperlaxity of the distal joints, attainment of independent ambulation which is subsequently lost and uniform respiratory insufficiency during the teenage years.

Identifier: ORPHA:646113
Parent terms: is a Collagen VI-related congenital muscular dystrophy

Associated genes (3):
- COL6A1 (collagen type VI alpha 1 chain): disease-causing germline mutation(s), PMID:21496625
- COL6A2 (collagen type VI alpha 2 chain): disease-causing germline mutation(s), PMID:20301676
- COL6A3 (collagen type VI alpha 3 chain): disease-causing germline mutation(s), PMID:24271325
